sudden infant death syndrome
Saccharomyces cerevisiae S288C, Alliance of Genome Resources disease annotations

A syndrome that is characterized by the sudden death of an infant that is not predicted by medical history and remains unexplained after a thorough forensic autopsy and detailed death scene investigation.

Identifier: DOID:9007
Synonyms: cot death; cot deaths; crib death; SID; SIDS; sudden death of nonspecific cause in infancy
Parent terms: is a syndrome; is a Infant Death; is a Sudden Death
Evidence codes: IEA electronic annotation

Associated genes (2):
- CCH1 (calcium channel protein CCH1): implicated via orthology, IEA based on SCN5A (Hsa)
- VPS75 (Vps75p): implicated via orthology, IEA based on TSPYL1 (Hsa)
